Organism: Macaca mulatta
Source: Gene Ontology annotations
Aspect: cellular component
Evidence codes: IBA biological aspect of ancestor

Genes annotated directly (2):
- PDSS1: part of, IBA
- PDSS2: part of, IBA

Further genes annotated to more specific terms (2):
DHDDS, NUS1

GO term: polyprenyl diphosphate synthase complex
A complex that possesses polyprenyl diphosphate synthase activity involved in the synthesis of the isoprenoid chain of ubiquinone whose length varies between organisms.
Identifier: GO:0032476
Parent terms: is a transferase complex
Child terms with annotated genes: heterotetrameric polyprenyl diphosphate synthase complex (2); dehydrodolichyl diphosphate synthase complex (2)
